Organism: Homo sapiens
Source: Harmonizome dataset Sanger Dependency Map Cancer Cell Line Proteomics
Set type: cell line
Association: gene-cell line associations by differential expression of genes across cell lines
Measurement: protein expression by mass spectrometry

Higher abundance (99):
PACS1, CDIPT, ARK2N, PLOD2, SCNM1, LOC105375686, RPL35A, LIPA, RRP9, HIPK2, PNP, MAOA, EFHD2, PAFAH1B1, KRAS, ATN1, RPS9, SNX24, UAP1, TAX1BP3, ALMS1, RPS24, TPP1, TOLLIP, BLM,
RPS16, RAB39A, ZMAT2, ACO1, RPS11, SDCBP, COPB1, EEF1G, RELA, ILK, SRBD1, PICALM, TSG101, PURA, PLCB4, ERC2, SNX3, RRM1, CFAP45, SLC9D1, DDX49, DHX40, CD59, ESRP1, PALM2AKAP2,
LDHA, RPS15A, RPS10, HEATR6, WASF1, PARVA, PRKAR2A, SMURF1, AP3B1, RIC8A, BZW1, ALB, REXO2, TUBB6, INTS10, EHD1, DRG2, GBE1, LDHAL6B, PSMF1, RBM3, TRAFD1, CDC42, EHD2, POMT2,
TMOD1, ANLN, MORF4L2, CLIC4, RAVER2, ERAP2, TJP2, RND3, KMT2D, ETF1, EIF4G2, C2CD5, ALPG, PPP1R13L, NCKIPSD, PADI2, POFUT1, NEK7, MCUR1, CTPS1, ANTXR2, PRDX4, VPS29, RPS10P5

Lower abundance (100):
- ABLIM1 (actin binding LIM protein 1)
- ACADM (acyl-CoA dehydrogenase medium chain)
- ADAR (adenosine deaminase RNA specific)
- ANKRD52 (ankyrin repeat domain 52)
- ATF7 (activating transcription factor 7)
- CDK12 (cyclin dependent kinase 12)
- CLCA2 (chloride channel accessory 2)
- CLCN6 (Cl-/H+ antiporter 6)
- COA6 (cytochrome c oxidase assembly factor 6)
- COG4 (component of oligomeric golgi complex 4)
- CSN3 (casein kappa)
- DLX6 (distal-less homeobox 6)
- DNTT (DNA nucleotidylexotransferase)
- EHHADH (enoyl-CoA hydratase and 3-hydroxyacyl CoA dehydrogenase)
- EPCAM (epithelial cell adhesion molecule)
- EPHX2 (epoxide hydrolase 2)
- FABP3 (fatty acid binding protein 3)
- FASTKD2 (FASTK mitochondrial RNA regulator 2)
- GALNT3 (polypeptide N-acetylgalactosaminyltransferase 3)
- GATAD2B (GATA zinc finger domain containing 2B)
- GNG5 (G protein subunit gamma 5)
- GPATCH8 (G-patch domain containing 8)
- GTF2A1 (general transcription factor IIA subunit 1)
- GTF3C3 (general transcription factor IIIC subunit 3)
- HAUS8 (HAUS augmin like complex subunit 8)
- HCLS1 (hematopoietic cell-specific Lyn substrate 1)
- HMGCS2 (3-hydroxy-3-methylglutaryl-CoA synthase 2)
- IL17F (interleukin 17F)
- ITFG1 (integrin alpha FG-GAP repeat containing 1)
- ITGB2 (integrin subunit beta 2)
- ITIH2 (inter-alpha-trypsin inhibitor heavy chain 2)
- JADE2 (jade family PHD finger 2)
- KDM1B (lysine demethylase 1B)
- KIR2DS3 (killer cell immunoglobulin like receptor, two Ig domains and short cytoplasmic tail 3)
- LRCH1 (leucine rich repeats and calponin homology domain containing 1)
- MAEA (macrophage erythroblast attacher, E3 ubiquitin ligase)
- MBNL1 (muscleblind like splicing regulator 1)
- MDH2 (malate dehydrogenase 2)
- MEX3B (mex-3 RNA binding family member B)
- MGMT (O-6-methylguanine-DNA methyltransferase)
- MGST2 (microsomal glutathione S-transferase 2)
- MIR4645 (microRNA 4645)
- MISP (mitotic spindle positioning)
- MSLN (mesothelin)
- MTMR6 (myotubularin related protein 6)
- MYL6B (myosin light chain 6B)
- NAALAD2 (N-acetylated alpha-linked acidic dipeptidase 2)
- NCOR1 (nuclear receptor corepressor 1)
- NEDD1 (NEDD1 gamma-tubulin ring complex targeting factor)
- NELFCD (negative elongation factor complex member C/D)
- NOLC1 (nucleolar and coiled-body phosphoprotein 1)
- NUDT12 (nudix hydrolase 12)
- OIP5 (Opa interacting protein 5)
- OXNAD1 (oxidoreductase NAD binding domain containing 1)
- PARP9 (poly(ADP-ribose) polymerase family member 9)
- PCDH7 (protocadherin 7)
- PECAM1 (platelet and endothelial cell adhesion molecule 1)
- PER1 (period circadian regulator 1)
- PGM2L1 (phosphoglucomutase 2 like 1)
- PHF23 (PHD finger protein 23)
- PODXL2 (podocalyxin like 2)
- POGZ (pogo transposable element derived with ZNF domain)
- POLR3B (RNA polymerase III subunit B)
- PROM2 (prominin 2)
- PTCD1 (pentatricopeptide repeat domain 1)
- PTPN2 (protein tyrosine phosphatase non-receptor type 2)
- RBM34 (RNA binding motif protein 34)
- RPL36AP9 (ribosomal protein L36a pseudogene 9)
- RPRD2 (regulation of nuclear pre-mRNA domain containing 2)
- RRP12 (ribosomal RNA processing 12 homolog)
- RSPRY1 (ring finger and SPRY domain containing 1)
- RUNX1 (RUNX family transcription factor 1)
- SCEL (sciellin)
- SELENBP1 (selenium binding protein 1)
- SEMA5A (semaphorin 5A)
- SETD1A (SET domain containing 1A, histone lysine methyltransferase)
- SMNDC1 (survival motor neuron domain containing 1)
- SNUPN (snurportin 1)
- SOWAHC (sosondowah ankyrin repeat domain family member C)
- SPTBN2 (spectrin beta, non-erythrocytic 2)
- SRCAP (Snf2 related CREBBP activator protein)
- STAMBPL1 (STAM binding protein like 1)
- STAT2 (signal transducer and activator of transcription 2)
- SYMPK (symplekin scaffold protein)
- TCF12 (transcription factor 12)
- TCF20 (transcription factor 20)
- TCHH (trichohyalin)
- TGFB2 (transforming growth factor beta 2)
- TMC5 (transmembrane channel like 5)
- TRIM4 (tripartite motif containing 4)
- TRIQK (triple QxxK/R motif containing)
- TRMT2A (tRNA methyltransferase 2A)
- TUBG1 (tubulin gamma 1)
- TYW1 (tRNA-yW synthesizing protein 1 homolog)
- UNK (unk zinc finger)
- VPS72 (vacuolar protein sorting 72 homolog)
- YEATS4 (YEATS domain containing 4)
- ZC3H11A (zinc finger CCCH-type containing 11A)
- ZC3H8 (zinc finger CCCH-type containing 8)
- ZNF318 (zinc finger protein 318)

Gene list: 8505C
cell line derived from Thyroid Gland Carcinoma Tumour (Cell Model Passports, SIDM00996)
Link: https://cellmodelpassports.sanger.ac.uk/passports/SIDM00996
